thiethylperazine
Homo sapiens, DrugCentral

Targets (16):
- ADRA1A (adrenoceptor alpha 1A): pKi 8.699; gpcr
- CHRM1 (cholinergic receptor muscarinic 1): gpcr
- CHRM2 (cholinergic receptor muscarinic 2): gpcr
- CHRM3 (cholinergic receptor muscarinic 3): gpcr
- CHRM4 (cholinergic receptor muscarinic 4): gpcr
- CHRM5 (cholinergic receptor muscarinic 5): gpcr
- DRD1 (dopamine receptor D1): pKi 6.301; gpcr
- DRD2 (dopamine receptor D2): antagonist; mechanism of action; pKi 8.699; gpcr
- DRD3 (dopamine receptor D3): pKi 8.699; gpcr
- GFER (growth factor, augmenter of liver regeneration): pAC50 5.96; enzyme
- HRH1 (histamine receptor H1): pKi 7.602; gpcr
- HTR1A (5-hydroxytryptamine receptor 1A): pKi 6.155; gpcr
- HTR2A (5-hydroxytryptamine receptor 2A): pKi 7; gpcr
- HTR2B (5-hydroxytryptamine receptor 2B): pKi 7; gpcr
- HTR2C (5-hydroxytryptamine receptor 2C): pKi 7; gpcr
- SIGMAR1 (sigma receptor chaperone 1): pKi 7.155; membrane receptor
